Organism: Xenopus laevis
Source: Gene Ontology annotations
Aspect: biological process
Evidence codes: IEA electronic annotation; ISS sequence or structural similarity

Genes annotated directly (6):
- get4.L (golgi to ER traffic protein 4 L homeolog): acts upstream of or within, IEA; ISS
- wdr83os.L (WD repeat domain 83 opposite strand L homeolog): acts upstream of or within, IEA
- get4.S (golgi to ER traffic protein 4 S homeolog): acts upstream of or within, IEA; ISS
- get3.S (guided entry of tail-anchored proteins factor 3, ATPase S homeolog): acts upstream of or within, IEA
- ccdc47.S (coiled-coil domain containing 47 S homeolog): acts upstream of or within, ISS
- get3.L (guided entry of tail-anchored proteins factor 3, ATPase L homeolog): acts upstream of or within, IEA

Further genes annotated to more specific terms (15):
ubl4a.S, emc2.S, mmgt1.L, emc6.S, nomo3.L, get1.S, emc10.L, mmgt1.S, bag6.L, emc2.L, get1.L, bag6.S, tmem147.S, emc1.L, emc4.L

GO term: protein insertion into ER membrane
The process that results in incorporation of a protein into an endoplasmic reticulum (ER) membrane. It depends on specific topogenic sequences of amino acids that ensure that a protein acquires the proper orientation during its insertion into the ER membrane.
Identifier: GO:0045048
Synonyms: integral ER membrane protein localization; integral ER membrane protein positioning; localization of protein in ER membrane; positioning of protein in ER membrane; protein insertion into endoplasmic reticulum membrane; protein-endoplasmic reticulum insertion
Parent terms: is a protein insertion into membrane; part of endoplasmic reticulum organization; part of protein localization to organelle
Child terms with annotated genes: protein insertion into ER membrane by stop-transfer membrane-anchor sequence (8); tail-anchored membrane protein insertion into ER membrane (15); multi-pass transmembrane protein insertion into ER membrane (3)
